Organism: Mus musculus
Source: Enrichr library Mouse Gene Atlas
Set type: genes expressed above or below average in a tissue or tissue sample
Resource: http://biogps.org/downloads/

Genes (361):
2900001G08Rik, Atp6v0a1, Spc25, AA517631, Fam135a, Myef2, Nktr, Scfd1, Pcdhb11, Vstm2l, Nphp4, Glp1r, Fbxo16, Pisd-ps3, Exoc7, Adra2a, Acly, Ero1b, Gse1, Onecut2, Cdkn2c, Lrp11, C2cd4c, Celf3, Elapor2,
1700064N11Rik, Abcc8, Pax6, Usp29, 4732468M13Rik, Uqcc2, Stox1, Gjd2, Slc24a2, Lmo1, Mrpl1, Slc44a3, Btbd17, Pbk, Runx1t1, Glis1, Col27a1, Scg2, St18, Eml5, Dut, Cdc25c, Rap1gap2, Gnao1, T2,
Cnpy2, A330076H08Rik, Slitrk6, Pofut2, Insm1, Ppp1r3e, Entpd3, Cnot6l, Eri2, Rimbp2, 2700049A03Rik, Peg3, Gnptg, 5330434G04Rik, Stt3a, Trp53i13, Txlna, Chd7, Brd8, E2f1, Clxn, Nbas, 1810014F10RIK, Hs3st6, Sstr3,
Vmn2r88, Castor2, Troap, Robo2, Kcnj11, Pcdha10, Prmt8, Akr1c19, Gmppa, Acd, Hsf4, 4833428M15Rik, Foxa2, Sepsecs, 1700086O06Rik, Rcan3, Lrfn4, Cln6, Klhl32, Lrfn3, Flywch2, Abhd15, Sytl4, Iapp, A030001D20Rik,
Helq, Dach2, Pax4, G6pc2, Lockd, Cntfr, Agap1, Fndc10, Trappc2b, LOC100503783, Enho, Sapcd2, Npy, Itgb3bp, Zxdb, Ipo9, Cdkn1b, Nmd3, Mrfap1, Ucn3, Rufy3, Slc7a14, Nt5dc2, Zfp516, Kif12,
Nell1, Sesn2, 9330159M07Rik, Zfp462, Amigo1, Dcx, Zdhhc2, Gm9, Nipal1, Aldh1l2, Syt13, Surf4, Tox3, Ube3c, Gsdma, Chic1, Pcdhb10, Cspp1, Pkdcc, Shc2, Scg3, 2310034G01Rik, 4833439F03Rik, Isl1, LOC100504389,
Wdr90, Nkx2-2, Pgcka1, Sstr5, Fkbp2, Paxip1, Gfra3, Ccdc166, Aard, Nol4, Pin4, Nkx6-1, Tti1, Ins2, Dusp10, C2cd4b, Plekhh3, Setd5, Slc35b1, Fzd3, Cntrob, Tbc1d16, Wdr25, Chga, Ct55,
Lrrc24, Tm4sf4, Tmsb15l, Fancm, Klhl1, A930011G23Rik, 6330419E04Rik, Nnat, Gemin6, 9030625N01Rik, Kcnip1, Lcorl, Gipr, Cog1, Aff2, Scly, Ppp1r1a, Slc25a44, Rasgrf2, Pdx1, Slit1, Mlxipl, Rtl5, Necab2, Tcf19,
Gm3924, Kcnk16, Dnah9, Gng12, Pip5k1b, Epb41l3, Cck, Pcsk1, 6720477C19Rik, Tshz1, Kcnmb2, Atp2a2, Hepacam2, Cpne4, LOC100504348, Cpeb1, C80283, Htatip2, Smarca4, Rab27a, Ptprn2, Metap1d, Slc29a4, Timm50, Cfap144,
Napa, Tceal9, Rspo4, 2700057C20Rik, BC066028, Kdm2b, Atp8b1, Tmem163, Ece2, Gjd2os, Ociad2, H2bc27, Pcsk9, Slc30a8, Tssc4, Pcsk2, Taf1, Scg5, Upf3b, Prps1, 9430092D12Rik, Eme2, 2200002J24Rik, 4933434M16Rik, 2900093K20Rik,
Psmf1, Zfp972, Dffb, Gpr19, Chrnb4, Rph3al, LOC100503607, Saxo6, Carmil3, Scgn, Cenpf, Ptprn, Gm10632, Trpm5, Gdap1, Tmtc3, Pdyn, Syt7, Rasgrf1, Plch1, Vwa5b2, Cyp4x1, Vps8, Ip6k2, Tmem214,
G2e3, LOC100503627, Sez6l, Fbxl15, Il1r1, Ttc28, Ppp1r36dn, Cdh22, Pde1c, Pced1a, Neurl1a, Sack1g, LOC100503222, Drd3, B230112I24Rik, BB557941, Ddx50, Ate1, Galnt14, Papss2, D630036G22Rik, Gm10941, Tmem106c, Ece1, Sdk2,
Galr1, Ubr4, Lyplal1, Kcnip3, Taok2, Sim1, Plcxd3, Bace2, Tspan5, Pdzrn3, Tmem215, Srpk2, Kifc1, Samd10, Resp18, Gadd45a, Prss53, Maged1, Plk3, Ins1, Mnx1, H2-M10.1, Bex3, Tshz3, Fam246a,
2310075K07Rik, Tmem107, Cplx2, 9330184L24Rik, Mphosph9, Atm, Stk32a, Myt1, Phf21b, Dhfr, Hdac6, Cdhr1, Mtmr7, Insrr, Knstrn, 2810474C18Rik, 4833432E10Rik, Rcor3, Pabir1, Cd151, Slc2a2, Bcl6b, Zc2hc1c, Tbl2, Meox2,
Rab3a, 9430065F17Rik, Pacc1, Gcg, Rab2a, Rc3h2, Cxxc4, Tigar, Gtf3c4, Gdap1l1, 2610524H06Rik

Gene set: min6
